ZNF575 (zinc finger protein 575)
Homo sapiens, ChEA3 tissue library, muscle

Content: genes co-expressed with the factor in samples of this tissue

Co-expressed genes (300):
HSD17B1P1, TNFSF12, AKT1S1, TPRG1L, ANKRD35, RAP2CP1, ZBTB7A, C11orf68, CTF1, THAP8, MYPOP, SLC2A4RG, UBALD1, RAB7A, MAP2K2, ZNF358, VEGFB, MEPCE, NHERF2, TOLLIP, MAP1LC3A, RFNG, SHARPIN, HSPB6, NR1H2,
ADAMTS7P1, AC112497.1, TMEM109, CCDC92, NFIX, RRAGA, ABTB1, PEX39, ABHD8, F8A1, SLC25A28, ZNF865, LRP3, SPATA2, C16orf86, ZFAND3, TRIM50, PIGZ, TMEM250, ARL2, TEX261, ZNF524, NPRL3, CTDNEP1, TBC1D17,
PAOX, CDK11B, PLCD3, TMEM204, ZNF579, FAM131B, RXRB, PDE4A, TICAM1, CCDC106, DNPEP, TMEM150A, SLC51B, GSK3A, EPHX1, FIZ1, UBALD2, ING2, CEBPB, KPTN, SSU72, CHMP4B, PNPLA2, CUEDC1, TMUB2,
NAXD, ZSWIM9, MAP2K7, COPZ2, CA5BP1, NAPA, DHRS4, CNPPD1, TMEM175, POLR2J, SP2, PSMF1, SDR39U1, RNPEPL1, OR7E47P, FAM89B, CISD3, LSM10, TESK1, NHLRC1, PDLIM2, ALAD, SURF1, TNFSF13, PDE6G,
BCL7B, METTL25B, NPR2, FASTK, TSR3, TMEM203, CAMTA2, C20orf202, DHRS12, RAB11B, HIPK4, DNAJC4, UBXN1, MAF1, PMVK, SLC1A7, EIF4EBP3, URAHP, USF2, VPS37C, CHADL, SPR, TSR2, BTBD2, QDPR,
GNA11, CPTP, INPP1, ZDHHC7, HOXA4, UBL7, DTNBP1, EMC6, REM1, SLC25A38, ZFYVE19, IQSEC2, SELENBP1, COPS7A, SORBS3, CHMP6, D2HGDH, GLTPD2, ZC3H3, ULK1, HECTD3, CST3, NLRX1, INTS15, OCEL1,
LIN37, SLC35A4, NPEPL1, ZGPAT, HMGB3P22, ADAMTSL5, POMGNT2, MAP3K10, TCF15, METTL26, RIPK3, FBXL8, SYVN1, REXO4, CUEDC2, NAA80, TMBIM1, BRI3, SAP30L, PLPPR2, TMEM8B, PRICKLE3, RP11-599B13.6, RP11-540D14.8, C19orf38,
TMIE, MAP2K3, BABAM1, BORCS8-MEF2B, PPDPF, DHPS, CIZ1, EPN1, RASL12, ZER1, CCDC107, TNIP2, ZNF319, SLC66A2, ZNF784, VAMP2, FRAT1, ISCU, SH3RF3, EVI5L, MOSPD3, LRFN3, HEBP1, INAFM1, GAA,
PHF1, DOHH, PEX11B, ZNF787, BORCS6, GDF1, CRTC1, MOB2, NEURL2, TLE5, UCK1, TRIM3, SAC3D1, MRPL43, THAP7, PIP4P1, RAB24, NOP53, METTL13, MAPK3, RPSAP70, SLC45A1, PSMB10, CARM1, RNF220,
DLST, UBE2B, TIMM29, MED25, FBXL15, MAP1LC3B, TMEM187, MRPS24, IRF2BP1, ATP5F1D, CTSF, SPSB3, INPP5K, PGAP2, TXN2, PEX12, CENPB, FAM167B, PDAP1, SIRT3, SDHAF1, TCEA2, UBTD1, TMEM230, CLPP,
RABGGTA, KLF14, DECR2, SOX18, CCDC97, DNAJC30, FAM50B, CTDSP1, DPP9, ATP6V0C, ARAF, EEFSEC, CARD19, CHRAC1, SLC41A3, LYRM9, FRS3, TMUB1, ETHE1, MCAT, RP11-178L8.4, TUSC2, FCGRT, TST, SMDT1,
SNX3, HEXD, SYPL1, SELENOO, CAPZB, HGH1, EMD, ZFPL1, HCFC1R1, RP11-730A19.9, MPND, ENTREP3, HRAS, FAM234A, NATD1, PTGDR2, ABHD14A, C6orf136, IDH3G, DYNLL2, PEPD, AKIRIN2, DMRT2, JOSD2, FBRSL1
